Organism: Aspergillus nidulans FGSC A4
Source: Gene Ontology annotations
Aspect: biological process
Evidence codes: IBA biological aspect of ancestor

Genes annotated directly (2):
- ANIA_00662: involved in, IBA
- ANIA_02494 (uncharacterized protein): involved in, IBA

GO term: adenosine catabolic process
The chemical reactions and pathways resulting in the breakdown of adenosine, adenine riboside, a ribonucleoside found widely distributed in cells of every type as the free nucleoside and in combination in nucleic acids and various nucleoside coenzymes.
Identifier: GO:0006154
Synonyms: adenosine breakdown; adenosine catabolism; adenosine degradation
Parent terms: is a adenosine metabolic process; is a purine ribonucleoside catabolic process
